# LMLN-AS1

Organism: Homo sapiens
Source: Enrichr library lncHUB lncRNA Co-Expression
Set type: genes whose expression correlates most with the named gene across public RNA-seq samples
Resource: https://amp.pharm.mssm.edu/lnchub/

Genes (100):
ZSCAN20, NUP153, VPS8, COPB2, CDC73, ANKRD52, TRIP12, UBN1, BLTP3A, CELSR1, RBM27, B3GALNT2, DNAJC13, BAZ2A, KPNA6, FAM120A, LSG1, GPD2, EIF4G2, GSK3B, FKTN, ATXN1L, STX17, ZNF148, QTRT2,
DHX36, POLR2A, ZFP91, CSNK2A3, UBXN7, LRRC58, UBAP2L, ACAP2, EP300, MISFA, ADAR, NCOA6, CTNND1, ENTPD7, LMLN, ADAT1, GFM1, ACBD3, MFN1, BTBD7, ZBTB11, KMT2E, ZC3HAV1L, UBE3C, B3GALT9,
SPICE1, ZNF236, IQGAP1, OPA1, AP1G1, IARS2, TAF1L, PUM1, ANKRD17, MFAP3, TTLL5, NUP98, ERCC4, ATR, GSTCD, DLG1, EIF4G1, HUWE1, PCYT1A, NSD1, SPTY2D1, RNF111, PMS2, IFT56, FYTTD1,
PIK3R4, CHD8, TSNAX-DISC1, CEP104, PAK2, CSNK1G1, ATP13A3, SRCAP, PRRC2C, ZFP91-CNTF, WDR31, SP1, INTS2, FOXO3B, RPRD2, GIGYF2, GMCL2, SMG7, RBAK, ASXL2, DDI2, GPATCH8, USF3, GANAB, RAB3GAP2
